# 3-Hydroxy-3-methylglutaryl-CoA Lyase Deficiency

Organism: Rattus norvegicus
Source: PathWhiz, Enrichment Map gene sets
Note: members projected from human orthologs

Genes (26):
Abat, Acaa2, Acadm, Acads, Acadsb, Acat1, Aldh2, Aldh6a1, Aox1, Auh, Bcat1, Bckdha, Bckdhb, Dbt, Dld, Echs1, Hibadh, Hibch, Hmgcl, Hmgcs2, Hsd17b10, Ivd, Mccc1, Mccc2, Oxct1,
Pccb

Identifier: PW000063
